Organism: Mus musculus
Source: TFLink, small- and large-scale evidence

Targets (1):
Cdkn2a

Transcription factor: Ccnd1 (cyclin D1)
